Organism: Homo sapiens
Source: Orphanet rare diseases and associated genes

Associated genes (2):
- HSPA9 (heat shock protein family A (Hsp70) member 9): disease-causing germline mutation(s) (loss of function), PMID:26491070
- SLC25A38 (solute carrier family 25 member 38): disease-causing germline mutation(s), PMID:19412178

Disease: Autosomal recessive sideroblastic anemia
Congenital autosomal recessive sideroblastic anemia (ARSA) is a non-syndromic, microcytic/hypochromic sideroblastic anemia, present from early infancy and characterized by severe microcytic anemia, which is not pyridoxine responsive, and increased serum ferritin.
Identifier: ORPHA:260305
Parent terms: is a Constitutional sideroblastic anemia
